Organism: Danio rerio
Source: FishEnrichr library GO Biological Process 2018
Set type: genes annotated to a Gene Ontology biological process

Genes (42):
- adgrv1 (adhesion G protein-coupled receptor V1)
- adipor1b (adiponectin receptor 1b)
- bbs5 (Bardet-Biedl syndrome 5)
- cdc42 (cell division cycle 42)
- cep290 (centrosomal protein 290)
- cpsf4 (cleavage and polyadenylation specific factor 4)
- crb2b (crumbs cell polarity complex component 2b)
- crx (cone-rod homeobox)
- dhdds (dehydrodolichyl diphosphate synthase)
- dnmt3bb
- dzank1 (double zinc ribbon and ankyrin repeat domains 1)
- eys (EGF-like photoreceptor maintenance factor)
- hmx1 (H6 family homeobox 1)
- ift57 (intraflagellar transport 57 homolog (Chlamydomonas))
- ift88 (intraflagellar transport 88 homolog)
- irx1a (iroquois homeobox 1a)
- kif17 (kinesin family member 17)
- med24 (mediator complex subunit 24)
- med27 (mediator complex subunit 27)
- med29 (mediator complex subunit 29)
- nek2 (NIMA-related kinase 2)
- neurod1 (neuronal differentiation 1)
- ninl (ninein-like)
- odc1 (ornithine decarboxylase 1)
- pdzd7a (PDZ domain containing 7a)
- popdc1 (popeye domain cAMP effector 1)
- rpgrb (retinitis pigmentosa GTPase regulator b)
- rpgrip1 (RPGR interacting protein 1)
- rtn4ip1 (reticulon 4 interacting protein 1)
- sec13 (SEC13 homolog, nuclear pore and COPII coat complex component)
- shha (sonic hedgehog signaling molecule a)
- si:ch211-215c18
- si:dkeyp-69c1
- six7 (SIX homeobox 7)
- sox11a (SRY-box transcription factor 11a)
- sox11b (SRY-box transcription factor 11b)
- synj1 (synaptojanin 1)
- tbx2b (T-box transcription factor 2b)
- thrb (thyroid hormone receptor beta)
- thy1 (Thy-1 cell surface antigen)
- ush1c (Usher syndrome 1C)
- ush2a (Usher syndrome 2A (autosomal recessive, mild))

Set: eye photoreceptor cell development (GO:0042462)
